Organism: Saccharomyces cerevisiae S288C
Source: Gene Ontology annotations
Aspect: biological process
Evidence codes: IMP mutant phenotype

Genes annotated directly (1):
- PAP2 (non-canonical poly(A) polymerase PAP2): involved in, IMP PMID:19369424

Further genes annotated to more specific terms (6):
- DBP2 (DEAD-box ATP-dependent RNA helicase DBP2)
- RRP43 (exosome non-catalytic core subunit RRP43)
- MTR4 (ATP-dependent RNA helicase MTR4)
- RRP6 (exosome nuclease subunit RRP6)
- RRP46 (exosome non-catalytic core subunit RRP46)
- TRF5 (non-canonical poly(A) polymerase TRF5)

GO term: polyadenylation-dependent mRNA catabolic process
The chemical reactions and pathways resulting in the breakdown of a messenger RNA (mRNA) molecule, initiated by the enzymatic addition of a sequence of adenylyl residues (polyadenylation) at the 3' end the target mRNA.
Identifier: GO:0071047
Parent terms: is a mRNA catabolic process; is a mRNA destabilization
Child terms with annotated genes: nuclear polyadenylation-dependent mRNA catabolic process (7)
